histone H2A kinase activity
Bos taurus, Gene Ontology annotations

Catalysis of the transfer of a phosphate group to a histone H2A.

Identifier: GO:0140995
Parent terms: is a histone kinase activity
Child terms with annotated genes: histone H2AT120 kinase activity (1)
Aspect: molecular function
Evidence codes: IEA electronic annotation

Genes annotated directly (1):
- BUB1 (BUB1 mitotic checkpoint serine/threonine kinase): enables, IEA

Further genes annotated to more specific terms (1):
DCAF1
